Organism: Homo sapiens
Source: DSigDB
Evidence: ChEMBL activity

Targets (2):
- EHMT2 (euchromatic histone lysine methyltransferase 2): Potency 25118.9 nM
- CYP2D6 (cytochrome P450 family 2 subfamily D member 6 (gene/pseudogene)): AC50 5011.87 nM; Potency 5011.9 nM

Compound: GR55562
